Gene set: MP:0004736 abnormal distortion product otoacoustic emission
Species: Mus musculus
Database: Enrichr library MGI Mammalian Phenotype 2017
Set type: genes associated with a phenotype

Genes (33):
- Atoh1 (atonal bHLH transcription factor 1)
- Chd7 (chromodomain helicase DNA binding protein 7)
- Ercc8 (excision repaiross-complementing rodent repair deficiency, complementation group 8)
- Tectb (tectorin beta)
- Ror1 (receptor tyrosine kinase-like orphan receptor 1)
- Ntrk2 (neurotrophic tyrosine kinase, receptor, type 2)
- Gabra5 (gamma-aminobutyric acid type A receptor subunit alpha 5)
- Psap (prosaposin)
- Thrb (thyroid hormone receptor beta)
- Kcnma1 (potassium large conductance calcium-activated channel, subfamily M, alpha member 1)
- Tshr (thyroid stimulating hormone receptor)
- Srrm4 (serine/arginine repetitive matrix 4)
- Tnfrsf11b (tumor necrosis factor receptor superfamily, member 11b (osteoprotegerin))
- Gabrb2 (gamma-aminobutyric acid type A receptor subunit beta 2)
- Cdh23 (cadherin related 23 (otocadherin))
- Ercc6 (excision repair cross-complementing rodent repair deficiency, complementation group 6)
- Cldn11 (claudin 11)
- Marveld2 (MARVEL (membrane-associating) domain containing 2)
- Slc26a5 (solute carrier family 26, member 5)
- Eya4 (EYA transcriptional coactivator and phosphatase 4)
- Tecta (tectorin alpha)
- Whrn (whirlin)
- Grid1 (glutamate receptor, ionotropic, delta 1)
- Ceacam16 (CEA cell adhesion molecule 16)
- Coch (cochlin)
- Ush2a (usherin)
- Rpl38 (ribosomal protein L38)
- Atp2b2 (ATPase, Ca++ transporting, plasma membrane 2)
- Slc19a2 (solute carrier family 19 (thiamine transporter), member 2)
- Eps8l2 (EPS8-like 2)
- Lrig1 (leucine-rich repeats and immunoglobulin-like domains 1)
- Scarb2 (scavenger receptor class B, member 2)
- Gabrb3 (GABRB3, gamma-aminobutyric acid type A receptor subunit beta 3)
